TSGA13 (Homo sapiens): relations recorded in MSigDB transcription factor motif sets

TSGA13 has its expression controlled by FOXO4; POU3F1; TEF.